microRNA set: AML1
Species: Homo sapiens
Database: miEAA, TransmiR Transcription factors precursor

microRNAs (1):
hsa-mir-223
